Curated Gene Ontology annotations of one organism
Evidence codes: ISS sequence or structural similarity

mitochondrial inner membrane (cellular component, GO:0005743)
- MT-CYB (Cytochrome b): located in, ISS

Organism: Aonyx cinereus
